# RNA destabilization

Organism: Xenopus laevis
Source: Gene Ontology annotations
Aspect: biological process
Evidence codes: ISS sequence or structural similarity

Any process that decreases the stability of an RNA molecule, making it more vulnerable to degradative processes.

Genes annotated directly (1):
- dxo.L (decapping exoribonuclease L homeolog): acts upstream of or within, ISS

Further genes annotated to more specific terms (40):
ythdf2.L dcp1a.S dcp1b.S dis3l2.S ythdf1.S rbm24.L patl2.L XB5726464.S zfp36l2.S ythdf2.S zfp36.L fxr1.L zfp36l2.2.L patl1.L ythdf1.L zfp36l2l.S mettl16.L tut7.L zfp36l1.S ythdf3.L pan3.L ago2.L dcp2.S ago2.S pan3.S
ythdf3.S dcp2.L dcp1b.L mettl14.L alkbh5.L cnot7.S fxr1.S dcp1a.L rbm24.S zfp36l2.L zfp36l1.L fto.L rc3h1.L dcps.L dis3l2.L

Identifier: GO:0050779
Parent terms: is a positive regulation of catabolic process; is a regulation of RNA stability; is a positive regulation of RNA metabolic process
Regulates: positively regulates RNA catabolic process
Child terms with annotated genes: mRNA destabilization (40)
